idelalisib
Homo sapiens, DrugCentral

Targets (6):
- PIK3C3 (phosphatidylinositol 3-kinase catalytic subunit type 3): pIC50 5.36; kinase
- PIK3CA (phosphatidylinositol-4,5-bisphosphate 3-kinase catalytic subunit alpha): pIC50 6.086; kinase
- PIK3CB (phosphatidylinositol-4,5-bisphosphate 3-kinase catalytic subunit beta): pIC50 6.248; kinase
- PIK3CD (phosphatidylinositol-4,5-bisphosphate 3-kinase catalytic subunit delta): inhibitor; mechanism of action; pIC50 8.602; kinase
- PIK3CG (phosphatidylinositol-4,5-bisphosphate 3-kinase catalytic subunit gamma): pIC50 7.051; kinase
- PRKDC (protein kinase, DNA-activated, catalytic subunit): pIC50 5.17; kinase
